Organism: Drosophila melanogaster
Source: FlyEnrichr library GO Biological Process GeneRIF Predicted zscore
Set type: genes predicted for the term from their co-expression with genes already linked to it

Genes (118):
rg Tob Syx1A bchs 5-HT1A Eip93F Lgr1 tow shakB Nlg2 Appl Snap25 Mkp3 Nrx-1 Hs3st-A futsch sdt 14-3-3zeta Cow tutl elav sgg unc-13 Alk pan
Fur1 pum 5-HT2B ths Ace Fife ps nSyb CASK Nep3 S6kII Rbfox1 Fak chn Nlg3 sky Cadps RabX4 miple1 inaE rk dnc rdgB 2mit FMRFaR
trio Pde6 Pka-C1 Syt1 DopEcR CaMKII fwe Hr3 lap Pvf3 Sxl RhoGAPp190 sr pHCl-1 Dscam2 brp Drep4 shep Rh7 Syn Hr38 fred shi Lar Ten-a
Shal AGO1 Gfrl csw Actbeta mGluR Syt4 jeb unc79 mei-P26 Mef2 cpo dlg1 Pur-alpha toy CHES-1-like Dop1R1 ey Plc21C Met pre-mod(mdg4)-AD Rab3 Aplip1 Sh unc-104
bun eIF4EHP sNPF Eip75B qvr Rbp Sema1a cmpy Galphao Lrp4 rut Pdp1 Schip1 Snoo Oamb HDAC4 Suv3 wdb

Gene set: AMP biosynthetic process (GO:0006167)
